Relations of Homo sapiens SNAI2 in curated interaction databases, through Pathway Commons

SNAI2 interacts with APP (BioGRID) [PMID 21832049]; CABP2 (IntAct/BioGRID) [PMID 32296183]; CHD4 (BioGRID) [PMID 23011797]; CREBBP (BioGRID) [PMID 32737855]; CSNK2A1 (IntAct/BioGRID) [PMID 32296183]; CTBP1 (BioGRID) [PMID 30612578]; CUL4B (BioGRID) [PMID 34026424]; DAXX (BioGRID) [PMID 28004751]; FBXO31 (BioGRID) [PMID 28500896]; GSK3B (BioGRID) [PMID 23011797, 23851495]; HDAC1 (BioGRID) [PMID 14673164, 23011797, 30612578]; HDAC2 (BioGRID) [PMID 14673164, 30612578]; HNF4A (BIND) [PMID 14988562]; KDM1A (BioGRID) [PMID 23011797]; MDM2 (BioGRID) [PMID 23438693, 26992741, 32633026]; NXF1 (BioGRID) [PMID 22658674]; PIAS1 (BioGRID) [PMID 30612578]; PIAS2 (BioGRID) [PMID 30612578]; PIAS3 (BioGRID) [PMID 30612578]; PIAS4 (BioGRID) [PMID 30612578]; PPP2CB (BioGRID) [PMID 23851495]; PPP2R2D (BioGRID) [PMID 23851495]; PPP6R3 (BioGRID) [PMID 23851495]; PSMA3 (BioGRID) [PMID 23851495]; PSMC1 (BioGRID) [PMID 23851495].
SNAI2 interacts with PSMD1 (BioGRID) [PMID 23851495]; PSMD3 (BioGRID) [PMID 23851495]; RNF146 (BioGRID) [PMID 34150617]; RNF8 (BioGRID) [PMID 32753472]; SAT1 (IntAct/BioGRID) [PMID 25416956]; SENP1 (BioGRID) [PMID 30612578]; SENP2 (BioGRID) [PMID 30612578]; SIN3A (BioGRID) [PMID 30612578]; STUB1 (BioGRID) [PMID 23851495]; TJP2 (BioGRID) [PMID 23851495]; TP53 (BioGRID) [PMID 23851495]; TRIM23 (IntAct/BioGRID) [PMID 25416956]; UBE2I (BioGRID) [PMID 30612578]; USP10 (BioGRID) [PMID 29803676]; USP17L2 (BioGRID) [PMID 29088851]; USP5 (BioGRID) [PMID 30809294]; ZNF76 (IntAct/BioGRID) [PMID 32296183].